familial hypertryptophanemia
Rattus norvegicus, Alliance of Genome Resources disease annotations

An amino acid metabolic disorder characterized by elevated urine and plasma tryptophan levels that has material basis in homozygous or compound heterozygous mutation in the TDO2 gene on chromosome 4q32.1.

Identifier: DOID:0111703
Synonyms: Hypertryptophanemia; HYPTRP
Parent terms: is a autosomal recessive disease; is a amino acid metabolic disorder
Evidence codes: IEA electronic annotation

Associated genes (1):
- Tdo2 (tryptophan 2,3-dioxygenase): implicated via orthology, IEA based on TDO2 (Hsa)
